# PRPS1L1

Organism: Homo sapiens
Source: miEAA, miRTarBase mature

microRNAs (40):
- hsa-miR-548as-5p
- hsa-miR-548aq-5p
- hsa-miR-6086
- hsa-miR-548ad-5p
- hsa-miR-6516-5p
- hsa-miR-548a-5p
- hsa-miR-4497
- hsa-miR-548am-5p
- hsa-miR-376c-3p
- hsa-miR-222-3p
- hsa-miR-548ay-5p
- hsa-miR-548ak
- hsa-miR-377-5p
- hsa-miR-4772-5p
- hsa-miR-221-3p
- hsa-miR-548i
- hsa-miR-548w
- hsa-miR-484
- hsa-miR-548y
- hsa-miR-25-5p
- hsa-miR-4534
- hsa-miR-548b-5p
- hsa-miR-548j-5p
- hsa-miR-559
- hsa-miR-658
- hsa-miR-3134
- hsa-miR-8082
- hsa-miR-548ar-5p
- hsa-miR-548d-5p
- hsa-miR-455-3p
- hsa-miR-548au-5p
- hsa-miR-548bb-5p
- hsa-miR-548o-5p
- hsa-miR-3155b
- hsa-miR-3155a
- hsa-miR-548ap-5p
- hsa-miR-548ae-5p
- hsa-miR-548ab
- hsa-miR-548h-5p
- hsa-miR-548c-5p
